Disease: Diamond-Blackfan anemia 5
Species: Rattus norvegicus
Database: Rat Genome Database disease ontology annotations
Description: A Diamond-Blackfan anemia that has material basis in heterozygous mutation in the RPL35A gene on chromosome 3q29.
Identifier: DOID:0111883
Synonyms: DBA5; RPL35A-RELATED CONDITION; RPL35A-related Diamond-Blackfan anemia
Parent terms: is a autosomal dominant disease; is a Diamond-Blackfan anemia
Evidence codes: ISO sequence orthology

Genes annotated directly (1):
- Rpl35a (ribosomal protein L35A): ISO from CTD; ISO from OMIM; ISO PMID:18535205; 1 more
